optic primordium
Danio rerio, FishEnrichr library Anatomy GeneRIF Predicted zscore

Set type: genes predicted for the term from their co-expression with genes already linked to it

Genes (47):
akap12b, alcamb, amotl2a, apela, bmp2b, boc, crabp2a, ctcf, ddx39ab, dld, dvl2, etv4, etv5b, fbl, fgfr1a, fzd7b, gli2a, gpc4, gsc, her7, her8a, hes3, pcdh18b, pou5f3, prrx1b,
rac1a, rbmx, sae1, sall4, sfrp1a, smarca4a, smo, snai1a, sox11a, sox11b, sox3, stm, tbx16, tbxta, tdgf1, tp53, vangl2, vox, vrtn, wls, wnt5b, yap1
